Organism: Homo sapiens
Source: ChEA3 tissue library, colon
Content: genes co-expressed with the factor in samples of this tissue

Co-expressed genes (300):
PODN, OLFML1, PLPP3, FOXF1, EMILIN1, ACKR3, CSF1, TMEM176A, PAMR1, OLFML3, DENND2B, CYGB, SDC2, ECM1, SGCE, MXRA8, FLYWCH2, MRC2, PRR16, SGCA, SLC22A17, TCF21, MRGPRF, HSPA2, SAMD11,
C1R, EVC, TMEM119, SERPINH1, TRPA1, FXYD1, VASN, PTGER1, ASB2, LOXL1, TMEM176B, PLAT, COL6A1, GLT8D2, TPM2, COL16A1, WFDC1, GPC6, COL8A2, PTN, EFEMP2, FBLN5, WNT5B, CD248, C12orf57,
BEX4, IRAG1, PCDH18, ACTA2, TCEAL3, DAAM2, HSPB6, TGFB1I1, ITGA8, COL6A2, CMKLR1, GFRA1, JPH2, NSG1, C1QTNF5, ANGPT1, ACOT2, DPT, HSPB1, ADAMTS1, FOXF2, MYL9, ZSCAN18, CHRM2, CAVIN3,
MUSK, SCUBE1, PNMA8B, LYPD1, RAB34, PDLIM3, NFATC4, P3H2, CXCL14, TBX2, MSC, PTGS1, PMP22, RP11-736N17.9, HIGD1AP11, EDIL3, STMN1P2, MASP1, WBP1, MAP1LC3A, PEX39, AC004129.7, CZIB, LCE4A, AVPI1,
SYPL2, COPZ2, RP11-452D2.2, HGF, PDLIM1, ADAMTS19, SSC5D, C1QTNF1, CMC4, TUSC1, PLD3, RASL12, C1QC, ADAMTS5, UNC5C, CCR10, MAGEH1, BRK1, TMEM60, FIBIN, POP4, OST4, BDKRB1, FSTL1, ANGPTL2,
COL1A2, TMEM175, RTL3, TTC33, TNFSF12, HSPB7, LCE2B, PITX1, ZNF775, COX14, MTHFR, LCE2A, C14orf119, LGALS1, CAPZB, IFFO1, AC069368.3, TMEM26, CLPTM1, FNDC1, MUS81, BBS1, CSRP1, NDUFS7, COPE,
AD000671.6, CLEC11A, COMMD7, LNP1, LRRC24, PLPBP, PDE5A, VAT1L, AC241585.1, RP11-20I23.3, ETFRF1, SLC35A4, PPDPF, CHMP6, NETO1, FAXDC2, RNF146, RIPOR3, SHISAL1, SYNGR1, SOD3, AOC3, DAPK3, FHL3, IGFBP7,
TP53I11, PMS2P1, RAB2A, RNF5, TNFRSF1A, CASZ1, CST3, DEPTOR, NDUFA7, DNAJC15, GGT5, UBE2L5, DLL4, SCARF2, ELL, ILK, TMEM230, ABHD8, FOLR2, OR7E47P, CCDC7, FAM20C, GORASP1, TP53I13, ARMCX1,
RAB4B-EGLN2, ZFPM1, APBA3, STX8, OGDH, CSDC2, MYOCD, AC004980.7, PDZRN3, ZBTB4, TMEM204, TMSB4XP4, F8A3, DAD1, STARD13, C19orf53, AC011513.3, PFN1, PDE7B, CDPF1, PDCL2P2, ZNF606, HAND2, DCAF6, TEAD3,
PIN1, RP11-77K12.1, SPMIP6, CDADC1, FKBP2, CYB5D2, CAAP1, PDGFRB, LRRN4CL, CCL15-CCL14, LMF1, SMTN, LGI4, PARP3, TMEM100, TRIP4, NDUFB4, MS4A4A, LAMTOR1, MAPK7, PDLIM7, F3, ABHD14B, SNURF, STX5,
DOLPP1, HOXB2, RP11-561C5.4, DMPK, TMUB2, GALT, EMC4, NTF3, ADAM33, ATXN1, ZNF71, RANBP3, HECTD2, RNASE1, YIPF2, ADGRF3, DHRS4, PCTP, MEF2D, PIK3R2, ST6GALNAC4, LBH, SGSM3, LRRC15, ADRB2,
TMEM134, CNRIP1, TRBV26OR9-2, TPP1, IQSEC2, PDGFD, TSHZ3, HBBP1, LOXL2, SPARCL1, AUP1, BIN3, TAPBPL, REEP4, BTD, WASH3P, SQOR, PRMT2, RBX1, CARD16, PRR15L, MCEE, RP11-404P21.8, CCDC159, POGLUT2

Transcription factor: NKX2-3 (NK2 homeobox 3)
